Vps55/Vps68 complex
Aspergillus nidulans FGSC A4, Gene Ontology annotations

A membrane-associated protein complex that is required for a late stage of endosomal transport. In budding yeast, this complex consists of Vps55p and Vps68p proteins.

Identifier: GO:0034424
Parent terms: is a membrane protein complex; part of endosome membrane
Aspect: cellular component
Evidence codes: IBA biological aspect of ancestor; IEA electronic annotation

Genes annotated directly (2):
- ANIA_06544 (UPF0220 family protein): part of, IBA; IEA
- ANIA_06546 (Vps55 family protein): part of, IBA; IEA
